innate thermotolerance: decreased (part 2 of 4)
Saccharomyces cerevisiae S288C, Saccharomyces Genome Database phenotype annotations

The natural or innate ability of a cell to survive a period of exposure to an acute heat shock without pretreatment.

Genes whose perturbation gives this phenotype, continued:
- SAP30: null, classical genetics, heat shock, 60 °C, 16 min PMID:11306585; null, homozygous diploid, systematic mutation set, exponential phase | heat shock (50°C), sensitivity scale of -1 (least) to -4 (most) sensitive: -1 PMID:24142923; null, homozygous diploid, systematic mutation set, stationary phase | heat shock (50°C), sensitivity scale of -1 (least) to -4 (most) sensitive: -3 PMID:24142923
- DIT1: unspecified, classical genetics, heat shock (55.5°C), decreased survival of mutant spores relative to wildtype PMID:2249774
- RGR1: null, heterozygous diploid, systematic mutation set, stationary phase | heat shock (50°C), sensitivity scale of -1 (least) to -4 (most) sensitive: -4 PMID:24142923
- CBP6 (Cbp6p): null, homozygous diploid, systematic mutation set, stationary phase | heat shock (50°C), sensitivity scale of -1 (least) to -4 (most) sensitive: -2 PMID:24142923
- YJR142W: null, homozygous diploid, systematic mutation set, stationary phase | heat shock (50°C), sensitivity scale of -1 (least) to -4 (most) sensitive: -3 PMID:24142923
- GSP1: null, heterozygous diploid, systematic mutation set, exponential phase | heat shock (50°C), sensitivity scale of -1 (least) to -4 (most) sensitive: -4 PMID:24142923; null, heterozygous diploid, systematic mutation set, stationary phase | heat shock (50°C), sensitivity scale of -1 (least) to -4 (most) sensitive: -4 PMID:24142923
- MRP4: null, homozygous diploid, systematic mutation set, exponential phase | heat shock (50°C), sensitivity scale of -1 (least) to -4 (most) sensitive: -1 PMID:24142923; null, homozygous diploid, systematic mutation set, stationary phase | heat shock (50°C), sensitivity scale of -1 (least) to -4 (most) sensitive: -3 PMID:24142923
- SUR1: null, homozygous diploid, systematic mutation set, exponential phase | heat shock (50°C), sensitivity scale of -1 (least) to -4 (most) sensitive: -2 PMID:24142923
- OYE2: null, homozygous diploid, systematic mutation set, stationary phase | heat shock (50°C), sensitivity scale of -1 (least) to -4 (most) sensitive: -3 PMID:24142923
- COA4: null, homozygous diploid, systematic mutation set, stationary phase | heat shock (50°C), sensitivity scale of -1 (least) to -4 (most) sensitive: -3 PMID:24142923
- NTC20: null, homozygous diploid, systematic mutation set, exponential phase | heat shock (50°C), sensitivity scale of -1 (least) to -4 (most) sensitive: -2 PMID:24142923
- HSP32: null, classical genetics, heat shock (50°C) PMID:24706893
- GSH1: null, homozygous diploid, systematic mutation set, exponential phase | heat shock (50°C), sensitivity scale of -1 (least) to -4 (most) sensitive: -1 PMID:24142923
- MRPL9: null, homozygous diploid, systematic mutation set, exponential phase | heat shock (50°C), sensitivity scale of -1 (least) to -4 (most) sensitive: -1 PMID:24142923; null, homozygous diploid, systematic mutation set, stationary phase | heat shock (50°C), sensitivity scale of -1 (least) to -4 (most) sensitive: -2 PMID:24142923
- YDJ1: null, classical genetics, heat shock (37°C), increased sensitivity to a 2 hour heat shock PMID:39652584; reduction of function, classical genetics, heat shock (37°C), increased sensitivity to a 2 hour heat shock PMID:39652584
- SDC1 (Sdc1p): null, homozygous diploid, systematic mutation set, exponential phase | heat shock (50°C), sensitivity scale of -1 (least) to -4 (most) sensitive: -2 PMID:24142923; null, homozygous diploid, systematic mutation set, stationary phase | heat shock (50°C), sensitivity scale of -1 (least) to -4 (most) sensitive: -1 PMID:24142923
- PMA1: conditional, classical genetics, heat shock (55°C) PMID:15104597
- TIM21: null, systematic mutation set, heat shock (50°C), acquired thermotolerance is unaffected PMID:24167267
- AIM26: null, homozygous diploid, systematic mutation set, exponential phase | heat shock (50°C), sensitivity scale of -1 (least) to -4 (most) sensitive: -4 PMID:24142923; null, homozygous diploid, systematic mutation set, stationary phase | heat shock (50°C), sensitivity scale of -1 (least) to -4 (most) sensitive: -3 PMID:24142923
- PDC2: null, homozygous diploid, systematic mutation set, exponential phase | heat shock (50°C), sensitivity scale of -1 (least) to -4 (most) sensitive: -2 PMID:24142923
- MRX21: null, classical genetics, heat shock (45°C) PMID:24296033
- PRS3: null, homozygous diploid, systematic mutation set, exponential phase | heat shock (50°C), sensitivity scale of -1 (least) to -4 (most) sensitive: -1 PMID:24142923
- SHH4: null, homozygous diploid, systematic mutation set, exponential phase | heat shock (50°C), sensitivity scale of -1 (least) to -4 (most) sensitive: -2 PMID:24142923
- YPR053C: null, homozygous diploid, systematic mutation set, exponential phase | heat shock (50°C), sensitivity scale of -1 (least) to -4 (most) sensitive: -1 PMID:24142923
- SIC1: null, homozygous diploid, systematic mutation set, exponential phase | heat shock (50°C), sensitivity scale of -1 (least) to -4 (most) sensitive: -2 PMID:24142923
- PHO23: null, classical genetics, heat shock, 60 °C, 16 min PMID:11306585
- RAD6: null, homozygous diploid, systematic mutation set, exponential phase | heat shock (50°C), sensitivity scale of -1 (least) to -4 (most) sensitive: -4 PMID:24142923; null, homozygous diploid, systematic mutation set, stationary phase | heat shock (50°C), sensitivity scale of -1 (least) to -4 (most) sensitive: -3 PMID:24142923
- BEM2: null, homozygous diploid, systematic mutation set, exponential phase | heat shock (50°C), sensitivity scale of -1 (least) to -4 (most) sensitive: -1 PMID:24142923
- HSF1: null, heterozygous diploid, systematic mutation set, exponential phase | heat shock (50°C), sensitivity scale of -1 (least) to -4 (most) sensitive: -1 PMID:24142923
- DNM1: null, systematic mutation set, heat shock (50°C), acquired thermotolerance is unaffected PMID:24167267
- PKH3: null, homozygous diploid, systematic mutation set, exponential phase | heat shock (50°C), sensitivity scale of -1 (least) to -4 (most) sensitive: -4 PMID:24142923
- COX20: null, homozygous diploid, systematic mutation set, exponential phase | heat shock (50°C), sensitivity scale of -1 (least) to -4 (most) sensitive: -2 PMID:24142923; null, homozygous diploid, systematic mutation set, stationary phase | heat shock (50°C), sensitivity scale of -1 (least) to -4 (most) sensitive: -3 PMID:24142923
- SPC98: null, heterozygous diploid, systematic mutation set, exponential phase | heat shock (50°C), sensitivity scale of -1 (least) to -4 (most) sensitive: -1 PMID:24142923; null, heterozygous diploid, systematic mutation set, stationary phase | heat shock (50°C), sensitivity scale of -1 (least) to -4 (most) sensitive: -4 PMID:24142923
- DMO1: null, homozygous diploid, systematic mutation set, exponential phase | heat shock (50°C), sensitivity scale of -1 (least) to -4 (most) sensitive: -1 PMID:24142923
- GGC1: null, homozygous diploid, systematic mutation set, stationary phase | heat shock (50°C), sensitivity scale of -1 (least) to -4 (most) sensitive: -3 PMID:24142923
- SPT3: null, homozygous diploid, systematic mutation set, exponential phase | heat shock (50°C), sensitivity scale of -1 (least) to -4 (most) sensitive: -3 PMID:24142923; null, homozygous diploid, systematic mutation set, stationary phase | heat shock (50°C), sensitivity scale of -1 (least) to -4 (most) sensitive: -1 PMID:24142923
- CNM67: null, homozygous diploid, systematic mutation set, exponential phase | heat shock (50°C), sensitivity scale of -1 (least) to -4 (most) sensitive: -3 PMID:24142923
- NOP12: null, homozygous diploid, systematic mutation set, exponential phase | heat shock (50°C), sensitivity scale of -1 (least) to -4 (most) sensitive: -2 PMID:24142923
- NOP15 (rRNA-binding ribosome biosynthesis protein NOP15): null, heterozygous diploid, systematic mutation set, exponential phase | heat shock (50°C), sensitivity scale of -1 (least) to -4 (most) sensitive: -3 PMID:24142923
- ISY1 (Isy1p): null, homozygous diploid, systematic mutation set, exponential phase | heat shock (50°C), sensitivity scale of -1 (least) to -4 (most) sensitive: -2 PMID:24142923
- EXO5: null, homozygous diploid, systematic mutation set, exponential phase | heat shock (50°C), sensitivity scale of -1 (least) to -4 (most) sensitive: -2 PMID:24142923; null, homozygous diploid, systematic mutation set, stationary phase | heat shock (50°C), sensitivity scale of -1 (least) to -4 (most) sensitive: -3 PMID:24142923
- TOR1: null, classical genetics, heat shock (55°C) PMID:23167605
- YKL036C: null, heterozygous diploid, systematic mutation set, stationary phase | heat shock (50°C), sensitivity scale of -1 (least) to -4 (most) sensitive: -4; partially overlaps essential gene UGP1 g PMID:24142923
- PIN3: null, systematic mutation set, heat shock (50°C), acquired thermotolerance is unaffected PMID:24167267
- SPF1: null, homozygous diploid, systematic mutation set, exponential phase | heat shock (50°C), sensitivity scale of -1 (least) to -4 (most) sensitive: -2 PMID:24142923; null, homozygous diploid, systematic mutation set, stationary phase | heat shock (50°C), sensitivity scale of -1 (least) to -4 (most) sensitive: -3 PMID:24142923
- FMP10: null, systematic mutation set, heat shock (50°C), acquired thermotolerance is unaffected PMID:24167267
- CTF8: null, homozygous diploid, systematic mutation set, exponential phase | heat shock (50°C), sensitivity scale of -1 (least) to -4 (most) sensitive: -3 PMID:24142923
- WHI2: null, classical genetics, heat shock (55°C) PMID:12090248; null, classical genetics, heat shock (53°C), heat shock survival decreased relative to wt PMID:15020461; null, homozygous diploid, systematic mutation set, stationary phase | heat shock (50°C), sensitivity scale of -1 (least) to -4 (most) sensitive: -2 PMID:24142923; 1 more
- RUB1 (NEDD8 family protein RUB1): null, systematic mutation set, heat shock (50°C), acquired thermotolerance is unaffected PMID:24167267
- YBR134W: null, homozygous diploid, systematic mutation set, exponential phase | heat shock (50°C), sensitivity scale of -1 (least) to -4 (most) sensitive: -3 PMID:24142923
- YNL226W: null, homozygous diploid, systematic mutation set, exponential phase | heat shock (50°C), sensitivity scale of -1 (least) to -4 (most) sensitive: -1 PMID:24142923
- YDR230W: null, homozygous diploid, systematic mutation set, exponential phase | heat shock (50°C), sensitivity scale of -1 (least) to -4 (most) sensitive: -2 PMID:24142923; null, homozygous diploid, systematic mutation set, stationary phase | heat shock (50°C), sensitivity scale of -1 (least) to -4 (most) sensitive: -3 PMID:24142923
- MON2: null, homozygous diploid, systematic mutation set, stationary phase | heat shock (50°C), sensitivity scale of -1 (least) to -4 (most) sensitive: -3 PMID:24142923
- GVP36: null, classical genetics, heat shock (51°C), sensitivity increased relative to wt especially when confluent for longer periods of time PMID:18156177; null, homozygous diploid, systematic mutation set, exponential phase | heat shock (50°C), sensitivity scale of -1 (least) to -4 (most) sensitive: -2 PMID:24142923; null, homozygous diploid, systematic mutation set, stationary phase | heat shock (50°C), sensitivity scale of -1 (least) to -4 (most) sensitive: -3 PMID:24142923
- YDR442W: null, homozygous diploid, systematic mutation set, exponential phase | heat shock (50°C), sensitivity scale of -1 (least) to -4 (most) sensitive: -1 PMID:24142923
- CTA1: null, classical genetics, heat shock (50°C) PMID:17387467
- NAB6: null, homozygous diploid, systematic mutation set, stationary phase | heat shock (50°C), sensitivity scale of -1 (least) to -4 (most) sensitive: -3 PMID:24142923
- SNT309: null, homozygous diploid, systematic mutation set, exponential phase | heat shock (50°C), sensitivity scale of -1 (least) to -4 (most) sensitive: -3 PMID:24142923
- IFM1: null, homozygous diploid, systematic mutation set, stationary phase | heat shock (50°C), sensitivity scale of -1 (least) to -4 (most) sensitive: -3 PMID:24142923
- MSM1: null, homozygous diploid, systematic mutation set, stationary phase | heat shock (50°C), sensitivity scale of -1 (least) to -4 (most) sensitive: -3 PMID:24142923
- YBL081W: null, systematic mutation set, heat shock (50°C), acquired thermotolerance is unaffected PMID:24167267
- FAB1: null, homozygous diploid, systematic mutation set, stationary phase | heat shock (50°C), sensitivity scale of -1 (least) to -4 (most) sensitive: -3 PMID:24142923
- UNG1: null, homozygous diploid, systematic mutation set, exponential phase | heat shock (50°C), sensitivity scale of -1 (least) to -4 (most) sensitive: -3 PMID:24142923
- ATR2 (Atr2p): null, homozygous diploid, systematic mutation set, exponential phase | heat shock (50°C), sensitivity scale of -1 (least) to -4 (most) sensitive: -2 PMID:24142923
- PHB2: null, homozygous diploid, systematic mutation set, exponential phase | heat shock (50°C), sensitivity scale of -1 (least) to -4 (most) sensitive: -1 PMID:24142923
- VPS28: null, homozygous diploid, systematic mutation set, stationary phase | heat shock (50°C), sensitivity scale of -1 (least) to -4 (most) sensitive: -1 PMID:24142923
- VPS20: null, homozygous diploid, systematic mutation set, exponential phase | heat shock (50°C), sensitivity scale of -1 (least) to -4 (most) sensitive: -2 PMID:24142923; null, homozygous diploid, systematic mutation set, stationary phase | heat shock (50°C), sensitivity scale of -1 (least) to -4 (most) sensitive: -1 PMID:24142923
- MSS2: null, homozygous diploid, systematic mutation set, stationary phase | heat shock (50°C), sensitivity scale of -1 (least) to -4 (most) sensitive: -3 PMID:24142923
- UBP3: null, homozygous diploid, systematic mutation set, exponential phase | heat shock (50°C), sensitivity scale of -1 (least) to -4 (most) sensitive: -2 PMID:24142923
- RMD5: null, homozygous diploid, systematic mutation set, exponential phase | heat shock (50°C), sensitivity scale of -1 (least) to -4 (most) sensitive: -2 PMID:24142923
- CSF1: null, homozygous diploid, systematic mutation set, exponential phase | heat shock (50°C), sensitivity scale of -1 (least) to -4 (most) sensitive: -1 PMID:24142923; null, homozygous diploid, systematic mutation set, stationary phase | heat shock (50°C), sensitivity scale of -1 (least) to -4 (most) sensitive: -3 PMID:24142923
- ARD1: null, classical genetics, stationary phase | heat shock (54°C) PMID:3907857
- NNT1: null, systematic mutation set, heat shock (50°C), acquired thermotolerance is also reduced PMID:24167267
- GUT1: null, homozygous diploid, systematic mutation set, exponential phase | heat shock (50°C), sensitivity scale of -1 (least) to -4 (most) sensitive: -1 PMID:24142923
- CCM1: null, homozygous diploid, systematic mutation set, exponential phase | heat shock (50°C), sensitivity scale of -1 (least) to -4 (most) sensitive: -1 PMID:24142923; null, homozygous diploid, systematic mutation set, stationary phase | heat shock (50°C), sensitivity scale of -1 (least) to -4 (most) sensitive: -3 PMID:24142923
- PET309: null, homozygous diploid, systematic mutation set, exponential phase | heat shock (50°C), sensitivity scale of -1 (least) to -4 (most) sensitive: -3 PMID:24142923
- DID4: null, homozygous diploid, systematic mutation set, stationary phase | heat shock (50°C), sensitivity scale of -1 (least) to -4 (most) sensitive: -2 PMID:24142923
- HUR1 (Hur1p): null, homozygous diploid, systematic mutation set, exponential phase | heat shock (50°C), sensitivity scale of -1 (least) to -4 (most) sensitive: -2 PMID:24142923; null, homozygous diploid, systematic mutation set, stationary phase | heat shock (50°C), sensitivity scale of -1 (least) to -4 (most) sensitive: -2 PMID:24142923
- RSM7 (mitochondrial 37S ribosomal protein uS7m RSM7): null, homozygous diploid, systematic mutation set, exponential phase | heat shock (50°C), sensitivity scale of -1 (least) to -4 (most) sensitive: -2 PMID:24142923
- COX23: null, homozygous diploid, systematic mutation set, stationary phase | heat shock (50°C), sensitivity scale of -1 (least) to -4 (most) sensitive: -1 PMID:24142923
- EFM1: null, homozygous diploid, systematic mutation set, stationary phase | heat shock (50°C), sensitivity scale of -1 (least) to -4 (most) sensitive: -2 PMID:24142923
- JID1: null, homozygous diploid, systematic mutation set, exponential phase | heat shock (50°C), sensitivity scale of -1 (least) to -4 (most) sensitive: -2 PMID:24142923; null, homozygous diploid, systematic mutation set, stationary phase | heat shock (50°C), sensitivity scale of -1 (least) to -4 (most) sensitive: -3 PMID:24142923
- SWI6: null, homozygous diploid, systematic mutation set, exponential phase | heat shock (50°C), sensitivity scale of -1 (least) to -4 (most) sensitive: -2 PMID:24142923
- VPS74: null, homozygous diploid, systematic mutation set, exponential phase | heat shock (50°C), sensitivity scale of -1 (least) to -4 (most) sensitive: -1 PMID:24142923
- PIN4: null, homozygous diploid, systematic mutation set, stationary phase | heat shock (50°C), sensitivity scale of -1 (least) to -4 (most) sensitive: -1 PMID:24142923
- YDL023C: null, homozygous diploid, systematic mutation set, exponential phase | heat shock (50°C), sensitivity scale of -1 (least) to -4 (most) sensitive: -1 PMID:24142923; null, homozygous diploid, systematic mutation set, stationary phase | heat shock (50°C), sensitivity scale of -1 (least) to -4 (most) sensitive: -3 PMID:24142923
- MDY2: null, homozygous diploid, systematic mutation set, exponential phase | heat shock (50°C), sensitivity scale of -1 (least) to -4 (most) sensitive: -2 PMID:24142923
- CTR1: null, homozygous diploid, systematic mutation set, exponential phase | heat shock (50°C), sensitivity scale of -1 (least) to -4 (most) sensitive: -2 PMID:24142923
- PCF11: null, heterozygous diploid, systematic mutation set, exponential phase | heat shock (50°C), sensitivity scale of -1 (least) to -4 (most) sensitive: -2 PMID:24142923
- YJL135W: null, systematic mutation set, heat shock (50°C), acquired thermotolerance is unaffected PMID:24167267
- RML2: null, homozygous diploid, systematic mutation set, exponential phase | heat shock (50°C), sensitivity scale of -1 (least) to -4 (most) sensitive: -1 PMID:24142923; null, homozygous diploid, systematic mutation set, stationary phase | heat shock (50°C), sensitivity scale of -1 (least) to -4 (most) sensitive: -2 PMID:24142923
- VMA10: null, homozygous diploid, systematic mutation set, exponential phase | heat shock (50°C), sensitivity scale of -1 (least) to -4 (most) sensitive: -2 PMID:24142923
- HIM1: null, homozygous diploid, systematic mutation set, stationary phase | heat shock (50°C), sensitivity scale of -1 (least) to -4 (most) sensitive: -2 PMID:24142923
- LDO45: null, homozygous diploid, systematic mutation set, exponential phase | heat shock (50°C), sensitivity scale of -1 (least) to -4 (most) sensitive: -2 PMID:24142923
- MME1: null, homozygous diploid, systematic mutation set, exponential phase | heat shock (50°C), sensitivity scale of -1 (least) to -4 (most) sensitive: -1 PMID:24142923; null, homozygous diploid, systematic mutation set, stationary phase | heat shock (50°C), sensitivity scale of -1 (least) to -4 (most) sensitive: -1 PMID:24142923
- DST1: null, homozygous diploid, systematic mutation set, exponential phase | heat shock (50°C), sensitivity scale of -1 (least) to -4 (most) sensitive: -2 PMID:24142923
- DUG1: null, homozygous diploid, systematic mutation set, exponential phase | heat shock (50°C), sensitivity scale of -1 (least) to -4 (most) sensitive: -1 PMID:24142923
- MRPL35: null, homozygous diploid, systematic mutation set, stationary phase | heat shock (50°C), sensitivity scale of -1 (least) to -4 (most) sensitive: -2 PMID:24142923
- VMA11: null, homozygous diploid, systematic mutation set, exponential phase | heat shock (50°C), sensitivity scale of -1 (least) to -4 (most) sensitive: -3 PMID:24142923; null, homozygous diploid, systematic mutation set, stationary phase | heat shock (50°C), sensitivity scale of -1 (least) to -4 (most) sensitive: -3 PMID:24142923
- YGL218W: null, homozygous diploid, systematic mutation set, exponential phase | heat shock (50°C), sensitivity scale of -1 (least) to -4 (most) sensitive: -2 PMID:24142923; null, homozygous diploid, systematic mutation set, stationary phase | heat shock (50°C), sensitivity scale of -1 (least) to -4 (most) sensitive: -3 PMID:24142923
- YKL097C: null, homozygous diploid, systematic mutation set, stationary phase | heat shock (50°C), sensitivity scale of -1 (least) to -4 (most) sensitive: -2 PMID:24142923
- BEM1: null, homozygous diploid, systematic mutation set, exponential phase | heat shock (50°C), sensitivity scale of -1 (least) to -4 (most) sensitive: -2 PMID:24142923
- RSM23: null, homozygous diploid, systematic mutation set, stationary phase | heat shock (50°C), sensitivity scale of -1 (least) to -4 (most) sensitive: -2 PMID:24142923
- YPL142C: null, heterozygous diploid, systematic mutation set, exponential phase | heat shock (50°C), sensitivity scale of -1 (least) to -4 (most) sensitive: -2; completely overlaps the verified ORF RPL PMID:24142923
- YDR149C: null, homozygous diploid, systematic mutation set, exponential phase | heat shock (50°C), sensitivity scale of -1 (least) to -4 (most) sensitive: -3 PMID:24142923
- RPL5: null, heterozygous diploid, systematic mutation set, exponential phase | heat shock (50°C), sensitivity scale of -1 (least) to -4 (most) sensitive: -1 PMID:24142923
- VRG4: unspecified, classical genetics, heat shock (55°C) PMID:2137555
- SEC23: null, heterozygous diploid, systematic mutation set, exponential phase | heat shock (50°C), sensitivity scale of -1 (least) to -4 (most) sensitive: -2 PMID:24142923; null, heterozygous diploid, systematic mutation set, stationary phase | heat shock (50°C), sensitivity scale of -1 (least) to -4 (most) sensitive: -2 PMID:24142923
- FMP46: null, classical genetics, heat shock (50°C) PMID:18629174
- GPB1: null, homozygous diploid, systematic mutation set, exponential phase | heat shock (50°C), sensitivity scale of -1 (least) to -4 (most) sensitive: -1 PMID:24142923; null, homozygous diploid, systematic mutation set, stationary phase | heat shock (50°C), sensitivity scale of -1 (least) to -4 (most) sensitive: -1 PMID:24142923
- GCR2: null, homozygous diploid, systematic mutation set, exponential phase | heat shock (50°C), sensitivity scale of -1 (least) to -4 (most) sensitive: -1 PMID:24142923
- DCS1: null, classical genetics, elevated temperature (53°C) | heat shock, 53 °C, 7 hr PMID:12049748
- YIL001W: null, homozygous diploid, systematic mutation set, stationary phase | heat shock (50°C), sensitivity scale of -1 (least) to -4 (most) sensitive: -2 PMID:24142923
- FAS1 (tetrafunctional fatty acid synthase subunit FAS1): null, homozygous diploid, systematic mutation set, exponential phase | heat shock (50°C), sensitivity scale of -1 (least) to -4 (most) sensitive: -3 PMID:24142923
- BIK1: null, homozygous diploid, systematic mutation set, exponential phase | heat shock (50°C), sensitivity scale of -1 (least) to -4 (most) sensitive: -3 PMID:24142923
- RTF1: null, homozygous diploid, systematic mutation set, stationary phase | heat shock (50°C), sensitivity scale of -1 (least) to -4 (most) sensitive: -1 PMID:24142923
- ARP5 (actin-related protein ARP5): null, homozygous diploid, systematic mutation set, stationary phase | heat shock (50°C), sensitivity scale of -1 (least) to -4 (most) sensitive: -1 PMID:24142923
- SWD3: null, homozygous diploid, systematic mutation set, exponential phase | heat shock (50°C), sensitivity scale of -1 (least) to -4 (most) sensitive: -1 PMID:24142923
- REG1: null, homozygous diploid, systematic mutation set, exponential phase | heat shock (50°C), sensitivity scale of -1 (least) to -4 (most) sensitive: -2 PMID:24142923
- IPT1: unspecified, classical genetics, heat shock (55°C) PMID:15879522
- SMI1: null, homozygous diploid, systematic mutation set, exponential phase | heat shock (50°C), sensitivity scale of -1 (least) to -4 (most) sensitive: -1 PMID:24142923
- PKH1: null, homozygous diploid, systematic mutation set, exponential phase | heat shock (50°C), sensitivity scale of -1 (least) to -4 (most) sensitive: -1 PMID:24142923
- ARV1: null, homozygous diploid, systematic mutation set, exponential phase | heat shock (50°C), sensitivity scale of -1 (least) to -4 (most) sensitive: -2 PMID:24142923; null, homozygous diploid, systematic mutation set, stationary phase | heat shock (50°C), sensitivity scale of -1 (least) to -4 (most) sensitive: -3 PMID:24142923
- RPL37B: null, homozygous diploid, systematic mutation set, exponential phase | heat shock (50°C), sensitivity scale of -1 (least) to -4 (most) sensitive: -1 PMID:24142923; null, homozygous diploid, systematic mutation set, stationary phase | heat shock (50°C), sensitivity scale of -1 (least) to -4 (most) sensitive: -2 PMID:24142923
- SHR5: null, homozygous diploid, systematic mutation set, exponential phase | heat shock (50°C), sensitivity scale of -1 (least) to -4 (most) sensitive: -1 PMID:24142923
- VAN1: null, classical genetics, heat shock (55°C) PMID:2137555
- DRS2: null, homozygous diploid, systematic mutation set, exponential phase | heat shock (50°C), sensitivity scale of -1 (least) to -4 (most) sensitive: -1 PMID:24142923
- HAC1: null, homozygous diploid, systematic mutation set, exponential phase | heat shock (50°C), sensitivity scale of -1 (least) to -4 (most) sensitive: -2 PMID:24142923; null, homozygous diploid, systematic mutation set, stationary phase | heat shock (50°C), sensitivity scale of -1 (least) to -4 (most) sensitive: -2 PMID:24142923
- REF2: null, homozygous diploid, systematic mutation set, exponential phase | heat shock (50°C), sensitivity scale of -1 (least) to -4 (most) sensitive: -4 PMID:24142923
- MEF1: null, homozygous diploid, systematic mutation set, exponential phase | heat shock (50°C), sensitivity scale of -1 (least) to -4 (most) sensitive: -2 PMID:24142923; null, homozygous diploid, systematic mutation set, stationary phase | heat shock (50°C), sensitivity scale of -1 (least) to -4 (most) sensitive: -2 PMID:24142923
- CHL1 (DNA helicase): null, classical genetics, heat shock (55°C) PMID:16182251
- YIM2: null, homozygous diploid, systematic mutation set, exponential phase | heat shock (50°C), sensitivity scale of -1 (least) to -4 (most) sensitive: -1 PMID:24142923; null, homozygous diploid, systematic mutation set, stationary phase | heat shock (50°C), sensitivity scale of -1 (least) to -4 (most) sensitive: -3 PMID:24142923
- SGT2: null, classical genetics, heat shock (55°C), marked reduction in viability after a 1 hour high-temperature heat shock PMID:12482202; null, homozygous diploid, systematic mutation set, stationary phase | heat shock (50°C), sensitivity scale of -1 (least) to -4 (most) sensitive: -1 PMID:24142923
- JJJ2: null, systematic mutation set, heat shock (50°C), acquired thermotolerance is unaffected PMID:24167267
- PEX8 (Pex8p): null, homozygous diploid, systematic mutation set, stationary phase | heat shock (50°C), sensitivity scale of -1 (least) to -4 (most) sensitive: -1 PMID:24142923
- KRE2: null, homozygous diploid, systematic mutation set, exponential phase | heat shock (50°C), sensitivity scale of -1 (least) to -4 (most) sensitive: -1 PMID:24142923
- OAR1: null, homozygous diploid, systematic mutation set, stationary phase | heat shock (50°C), sensitivity scale of -1 (least) to -4 (most) sensitive: -2 PMID:24142923
- ATG4: null, homozygous diploid, systematic mutation set, exponential phase | heat shock (50°C), sensitivity scale of -1 (least) to -4 (most) sensitive: -3 PMID:24142923
- COR1: null, homozygous diploid, systematic mutation set, exponential phase | heat shock (50°C), sensitivity scale of -1 (least) to -4 (most) sensitive: -1 PMID:24142923; null, homozygous diploid, systematic mutation set, stationary phase | heat shock (50°C), sensitivity scale of -1 (least) to -4 (most) sensitive: -3 PMID:24142923
- TOP2: conditional, classical genetics, heat shock (50°C) PMID:16364307
